GO term: flight behavior
Species: Drosophila melanogaster
Database: Gene Ontology annotations
Description: The response to external or internal stimuli that results in the locomotory process of flight. Flight is the self-propelled movement of an organism through the air.
Identifier: GO:0007629
Synonyms: flight behaviour
Parent terms: is a adult locomotory behavior
Aspect: biological process
Evidence codes: IGI genetic interaction; IMP mutant phenotype

Genes annotated directly (17):
- ben (bendless): involved in, IMP PMID:8182464
- Cdk5 (Cyclin-dependent kinase 5): involved in, IMP PMID:19263480
- Eb1 (Eb1): involved in, IMP PMID:15591130
- ebo (ellipsoid body open): involved in, IMP PMID:7965387
- FMRFaR (FMRFamide Receptor): acts upstream of or within positive effect, IMP PMID:30110323
- Galphaq (G protein alpha subunit q): involved in, IGI with Itpr PMID:16899722
- Gem2 (Gemin 2): involved in, IMP PMID:24391840
- Gem3 (Gemin 3): involved in, IMP PMID:24391840
- Gpdh1 (Glycerol-3-phosphate dehydrogenase 1): involved in, IMP PMID:16204217
- Gpo1 (Glycerophosphate oxidase 1): involved in, IMP PMID:3147213
- Itpr (Inositol 1,4,5,-trisphosphate receptor): involved in, IMP PMID:15356199; IMP PMID:16899722
- Plc21C (Phospholipase C at 21C): involved in, IGI with Galphaq, Itpr PMID:16899722
- rig (rigor mortis): involved in, IMP PMID:24391840
- Sema2a (Semaphorin 2a): involved in, IMP PMID:8269517
- SERCA (Sarco/endoplasmic reticulum Ca(2+)-ATPase): involved in, IGI with Itpr PMID:16899722
- Tbh (Tyramine beta hydroxylase): involved in, IMP PMID:17928454
- tutl (turtle): involved in, IMP PMID:11312296
